Organism: Mus musculus
Source: DIANA-TarBase v9

Targets supported by HITS-CLIP (367):
1110038F14Rik, Aars1, Abat, Abcc2, Abhd13, Abl2, Abraxas2, Acaa1b, Acat1, Acly, Aco1, Acot8, Actr1b, Afdn, Aff4, Ago3, Ahcyl, Ahsg, Aifm2, Akap8l, Aldh1l1, Aldh2, Aldh3a2, Ankfy1, Ankrd17,
Ankrd26, Ankrd50, Ap3m1, Apc, Apob, Aqr, Arhgap29, Arhgap35, Asap1, Atf6, Atf7ip, Atg2a, Atp5f1c, Atp5po, Atp6v1a, Atp6v1c1, Atxn1l, B4galt1, Baz2a, Becn1, Birc6, Bltp1, Bmp2k, Bmpr2, Bphl,
Bst2, Btf3, Btg2, Bzw1, C3, C8b, Cacul1, Calm1, Camta2, Canx, Cap1, Capn1, Caprin1, Ccdc22, Ccdc71, Cd164, Cdh1, Cdk6, Cebpb, Cers2, Cfh, Chd3, Clip1, Clmn, Cln5,
Cltc, Cluh, Cnbp, Copa, Copg1, Cox5a, Cox7b, Cp, Cpne2, Cps1, Creb3l3, Crot, Cse1l, Csf1r, Ctdsp2, Ctnnd1, Cul3, Cyld, Cyp2c54, Cyp2c68, Cyp4a12a, Dazap2, Dcaf11, Ddi2, Decr2,
Dgkd, Dglucy, Dhrs7l, Dhx9, Dicer1, Dlat, Dmxl2, Echdc3, Edf1, Efna1, Egfr, Eif4ebp2, Eif4g1, Elk4, Elovl3, Elovl5, Eno1, Epas1, Epb41l4b, Epn2, Eps15, Erlin1, Etfa, Etnk2, Exoc7,
F5, Faah, Fabp1, Fam120a, Fam98a, Fanci, Farp2, Flnb, Fmo5, Fn1, Frmd4b, Galnt2, Gata4, Gatd3a, Gdi2, Get3, Ghdc, Gigyf2, Gltpd2, Gna12, Gnai3, Gpr174, Gpx1, Gramd1b, Gsk3a,
Gzf1, Gzmb, H2-Q10, H2bc11, Hadha, Hars1, Hectd1, Hibadh, Hlcs, Hmgcl, Hnrnpl, Hpn, Hsf2, Hsp90ab1, Hspa4, Hycc2, Idh1, Ifi47, Ifrd2, Igf1, Igf2bp1, Igfbp1, Igtp, Il6st, Inip,
Iqsec1, Irf1, Itga9, Itih1, Itih3, Itih4, Jazf1, Jmjd1c, Junb, Jup, Kank2, Kansl3, Keg1, Khsrp, Klb, Klkb1, Kpna4, Krt18, Laptm4a, Larp1, Ldha, Lgals8, Lgalsl, Lrp6, Lrpprc,
Lrrc42, Lrrc58, Lss, Mak16, Man2a1, Map3k7, Mapk14, Mapre1, Masp1, Mccc2, Mdh1, Med1, Med12, Med15, Med16, Mims1, Mlxipl, Mmp19, Mrpl38, Mrtfb, Mtarc1, Mtarc2, Mthfd1, Mtus1, Mtx2,
Nacc2, Naprt, Narf, Ncoa3, Ndufa6, Ndufs2, Ndufs3, Nemp1, Net1, Nipsnap1, Nr1d2, Nudt7, Nup205, Nup214, Oit3, Osgin1, Otc, P4hb, Pcca, Pcdhga1, Pcmtd1, Pdp2, Pggt1b, Pgrmc1, Phka2,
Pi4ka, Pik3ap1, Pip4k2b, Pitrm1, Plg, Plpbp, Pnrc1, Poldip3, Polm, Polr3b, Ppl, Ppp1r13b, Ppp2ca, Ppp2r5d, Proser2, Prpf19, Prpf4, Prrc2a, Psma4, Psmc3, Ptcd2, Ptges3, Ptpn2, Pum3, Pura,
Pygl, Pym1, Rab14, Rab33b, Rab3ip, Rab43, Rbsn, Rest, Rlf, Rnf31, Rrbp1, S100a10, S1pr1, Sall1, Scaf8, Sco2, Scp2, Sdc2, Sec24c, Sec61bl, Sec62, Selenop, Selenow, Serpind1, Setd7,
Sh3bgrl3, Sh3glb1, Shld2, Shmt2, Sin3a, Sipa1l2, Skil, Slc17a2, Slc25a1, Slc25a15, Slc27a2, Slc38a2, Slmap, Smpd1, Snx27, Sp1, Srebf1, Srprb, Ssb, Stard7, Stbd1, Strbp, Sucla2, Syt7, Taok1,
Tars1, Tenm3, Tex2, Tgfbr3, Timm10, Tiparp, Tln1, Tm2d3, Tmem101, Tmem106b, Tmprss6, Tns2, Tox4, Tpi1, Trim25, Trip12, Trip4, Trpc4ap, Ttc7, Tubb5, Tut7, Txnl1, Tymp, Ubap1, Ube2m,
Ube2w, Ubl7, Ubp1, Ubr1, Uhrf2, Usp15, Vwa8, Wbp1l, Wdr1, Xdh, Xpnpep1, Xpo4, Yeats2, Ywhae, Zfp106, Zfp592, Zfyve9

microRNA: mmu-miR-3470a
